Transcription factor: GTF2IRD2B (GTF2I repeat domain containing 2B)
Species: Homo sapiens
Database: ChEA3 tissue library, cervix
Content: genes co-expressed with the factor in samples of this tissue

Co-expressed genes (300):
RASA4, RUNX1T1, CACNA1H, VSTM4, NAALADL2, MEIS1, BOC, TMEM98, WASHC2A, COL19A1, GOLM2, TSPAN11, TLN2, OR7E126P, LARGE1, VSIG10, SEMA5A, FBXO24, SYNE1, LSAMP, RARRES2, VDAC1P8, MEIS2, RP11-1415C14.4, CCDC80,
ANK3, PGM5, TMEM200C, ADCYAP1R1, PTPRD, ATOSA, CDH9, STXBP4, NCAM1, PEG3, RASA4B, RBFOX1, KHDRBS2, SHC3, IRS4, TRO, ADCY4, TRMT44, SNCAIP, STON1-GTF2A1L, RP11-252A24.2, KLF17P2, CACFD1, KCNMA1, KALRN,
GANC, IFT38, MRGPRF, CDH12, TRIM2, ITGBL1, SLC5A9, OR2A9P, SEMA6A, SYT9, TUBA1A, RP11-815J4.6, TMEM26, RASGRF2, AC240274.1, RYR3, HBG2, FAM184B, RP3-449O17.1, ZNRF2P2, DCHS1, PPFIA2, TRHDE, AC129778.2, TK2,
POM121L9P, GRIN2A, NTNG2, LAMA2, TMEM132B, ARHGEF25, ITFG1, KCTD16, AF001550.9, FOXN3, JAM2, FILIP1, DNAAF19, RGS9, CACNA1C, ZNF300P1, ADGRL3, ABCA9, ANKRD35, RP3-370M22.8, PER2, PABPC5, RARB, KCNJ8, LRRC37B,
DCP1A, RP3-393P12.1, IL17B, FAM86EP, RP11-566K19.5, LRRC32, C1QTNF7, HEXA, IRAG1, CCDC85A, GSTM2, GRAMD2B, SCN2A, ERMAP, ZNF891, MAPKBP1, TBC1D2B, ZEB1, GOLGA8VP, ANO5, PODN, NXF4, SYNE3, FGF10, ABI3BP,
RP11-632K20.2, ACTG1P10, SFRP4, ZFTA, NBPF14, NFATC3, LDB2, SERTM2, GAN, CCDC39, FAM228A, GNB5, PLSCR4, ZBTB45P1, DPT, TTC39A, RORA, SHE, TGFB3, CTD-3105H18.18, R3HDM2, AC010091.1, ZNF135, KDR, MYLK,
SLC1A7, AKTIP, ZNF605, SETMAR, FAM110B, CALHM5, DAAM2, FAM187A, AC002429.5, CCDC200, RASL12, BAALC, CDH6, AC011043.1, RSPH10B, THSD7A, SBF2, ZBTB20, BACE1, APBA1, SNTG2, SYNPO2, RAI2, SUZ12P1, AMD1P1,
SGCD, NBPF12, XKR4, SCN3A, IQSEC3, DDIT4L, CYP2U1, HTR2A, PDGFRB, FAIM2, ZNF423, SSPN, GPR37L1, KDM4A, HHIPL1, PLA2R1, GDF7, NEFL, ARMH4, PCBP3, CDH11, CIBAR1, SCN8A, ABCB4, RP11-248C1.3,
NUMA1, PRKG1, CCDC171, THBS3, ABRAXAS1, RP11-203P23.2, BICC1, LRRC37A3, HAND2, FBXW10B, CCDC181, TRIL, ZRANB1, CCDC180, PLXNA4, NBPF3, TPTEP1, XYLT1, ZNF322, ACE, NUDT3, NBPF1, ZNF160, RNF103, RP11-136C24.3,
LARP6, UPP2, PRICKLE2, APOD, SLC2A4, CPO, SPON1, SLC24A3, LRRC37BP1, PRLR, NDRG2, CROCCP3, PGR, LGR5, ZCCHC24, ASXL3, CHL1, KCNN3, TMEM229A, LOXL1, VASH1, SCN9A, PIWIL4, DTWD1, RP11-701H24.9,
CROCC2, ARMCX4, DIP2C, RNASE4, RP11-680E19.1, CLVS2, EPHB6, GASK1A, MAGI2, KIZ, ALDOB, TUNAR, HSD17B6, CNTN4, SALL1, SMO, DNM1P51, BDKRB2, TMEM260, BMS1P2, RP11-504P24.3, GRIA3, GUCY1A2, HNRNPA1P68, ATE1OSP,
CASP8AP2, LEFTY2, TTBK2, TAOK1, OR2C3, IGSF22, PDZRN3, LRFN5, MSX1, GOLGA2P11, C1RL, ENPP7P5, RP11-903H12.5, NREP, CBR3, BPIFB9P, HPSE2, LMOD1, CCPG1, RP3-472M2.2, ARHGAP42, RP11-578F21.10, PGA4, LRRC37A16P, PLN
